Organism: Homo sapiens
Source: miEAA, NPInter mature

microRNAs (21):
hsa-miR-302a-3p, hsa-miR-133b, hsa-miR-6504-3p, hsa-miR-149-3p, hsa-miR-371a-3p, hsa-miR-29b-2-5p, hsa-miR-431-5p, hsa-miR-152-3p, hsa-miR-454-3p, hsa-miR-296-3p, hsa-miR-34c-5p, hsa-miR-3666, hsa-miR-760, hsa-miR-130b-3p, hsa-miR-4295, hsa-miR-301a-3p, hsa-miR-301b-3p, hsa-miR-130a-3p, hsa-miR-3064-3p, hsa-miR-186-3p, hsa-miR-452-3p

microRNA set: MRPL9
